JUN kinase binding
Sus scrofa, Gene Ontology annotations

Binding to JUN kinase, an enzyme that catalyzes the phosphorylation and activation of members of the JUN family.

Identifier: GO:0008432
Synonyms: JNK binding
Parent terms: is a protein kinase binding
Aspect: molecular function
Evidence codes: IBA biological aspect of ancestor; IEA electronic annotation

Genes annotated directly (3):
- MAPK8IP3 (mitogen-activated protein kinase 8 interacting protein 3): enables, IBA
- MAPK8IP1 (mitogen-activated protein kinase 8 interacting protein 1): enables, IBA
- MAPK8IP2 (mitogen-activated protein kinase 8 interacting protein 2): enables, IBA

Genes annotated directly: enables, IEA (4):
- DUSP16 (dual specificity phosphatase 16)
- DUSP10 (dual specificity phosphatase 10)
- RNF13 (ring finger protein 13)
- MAD2L2 (mitotic arrest deficient 2 like 2)
